Compounds and their targets, DrugCentral
Organism: Enterococcus faecalis (strain ATCC 700802 / V583)

fosfomycin: UDP-N-acetylglucosamine 1-carboxyvinyltransferase 1 (murA1; enzyme)
fosfomycin: UDP-N-acetylglucosamine 1-carboxyvinyltransferase 2 (murA2; enzyme)
phenolphthalein: Thymidylate synthase (thyA; pKi 5.85; enzyme)
